# PD085078

Organism: Homo sapiens
Source: Probes & Drugs

Targets (11):
- HDAC2 (histone deacetylase 2): biochemical pActivity 6.37
- HDAC6 (histone deacetylase 6): biochemical pActivity 8.41
- HDAC9 (histone deacetylase 9): biochemical pActivity 6.49
- HDAC1 (histone deacetylase 1): biochemical pActivity 6.99
- HDAC11 (histone deacetylase 11): biochemical pActivity 6.76
- HDAC10 (histone deacetylase 10): biochemical pActivity 6.7
- HDAC3 (histone deacetylase 3): biochemical pActivity 7.03
- HDAC7 (histone deacetylase 7): biochemical pActivity 6.57
- HDAC5 (histone deacetylase 5): biochemical pActivity 6.82
- HDAC8 (histone deacetylase 8): biochemical pActivity 7.04
- HDAC4 (histone deacetylase 4): biochemical pActivity 6.34
